# Abnormal Snout Morphology MP:0000443

Organism: Mus musculus
Source: Enrichr library MGI Mammalian Phenotype Level 4 2024
Set type: genes associated with a phenotype
Resource: http://www.informatics.jax.org/

Genes (77):
Aff3, Agap1, Arl2bp, Bcl3, Bcorl1, BORCS8-MEF2B, C3ORF70, Cdh11, Cdk17, Col2a1, Ctdsp1, Cyb561, Daam2, Dlx5, Dlx6, Duoxa2, E2f3, Eps8l2, Erf, Evc2, Exoc3l2, F7, Fam91a1, Fer, Fgfr1,
Fgfr3, Gmds, Gpc4, H13, Hbs1l, Hipk2, Hoxa2, Hsp90aa1, Ids, Ifitm1, Ing5, Irx3, Kcnq3, Klhdc2, Lrrk1, Ltbp1, Lztr1, Micu1, Mplkip, Nabp2, Nog, Npr2, Nsd3, Nsun2, Nxn,
Os9, Otx2, P3h2, Pes1, Pfas, Plag1, Prdm16, Rab3gap2, Rai1, Rhobtb3, Rnf168, Ropn1l, Setd5, Sfpq, Sirt1, Slc25a21, Smoc1, Sorl1, Sox14, Spred1, St14, Tgif1, Tmem107, Tmlhe, Trabd2b,
Usp1, Wwp2
